# kidney failure

Organism: Danio rerio
Source: Alliance of Genome Resources disease annotations
Further genes annotated only to more specific terms: 404
Evidence codes: IEA electronic annotation

A kidney disease characterized by the failure of the kidneys to adequately filter waste products from the blood.

Associated genes (32):
- acmsd (aminocarboxymuconate semialdehyde decarboxylase): implicated via orthology, IEA based on Acmsd (Rno)
- ambp (alpha-1-microglobulin/bikunin precursor): marker via orthology, IEA based on AMBP (Hsa)
- apcs (amyloid P component, serum): marker via orthology, IEA based on CRP (Hsa)
- crp3 (C-reactive protein 3): marker via orthology, IEA based on CRP (Hsa)
- crp4 (C-reactive protein 4): marker via orthology, IEA based on CRP (Hsa)
- crp5 (c-reactive protein, pentraxin-related 5): marker via orthology, IEA based on CRP (Hsa)
- crp6 (C-reactive protein 6): marker via orthology, IEA based on CRP (Hsa)
- crp7 (C-reactive protein 7): marker via orthology, IEA based on CRP (Hsa)
- drd1a (dopamine receptor D1a): implicated via orthology, IEA based on DRD1 (Hsa)
- drd1b (dopamine receptor D1b): implicated via orthology, IEA based on DRD1 (Hsa)
- edn1 (endothelin 1): marker via orthology, IEA based on Edn1 (Rno)
- ercc1 (ERCC excision repair 1, endonuclease non-catalytic subunit): implicated via orthology, IEA based on ERCC1 (Hsa)
- gfer (growth factor, augmenter of liver regeneration (ERV1 homolog, S. cerevisiae)): implicated via orthology, IEA based on GFER (Hsa)
- grp (gastrin-releasing peptide): marker via orthology, IEA based on GRP (Hsa)
- hif1aa (hypoxia inducible factor 1 subunit alpha a): marker via orthology, IEA based on Hif1a (Rno)
- hif1ab (hypoxia inducible factor 1 subunit alpha b): marker via orthology, IEA based on Hif1a (Rno)
- il1b (interleukin 1, beta): implicated via orthology, IEA based on Il1b (Rno)
- kl (klotho): implicated via orthology, IEA based on Kl (Rno)
- mthfr (methylenetetrahydrofolate reductase (NAD(P)H)): implicated via orthology, IEA based on MTHFR (Hsa)
- nampt4.1 (nicotinamide phosphoribosyltransferase 4, tandem duplicate 1): marker via orthology, IEA based on Nampt (Rno)
- nphs1 (NPHS1 adhesion molecule, nephrin): marker via orthology, IEA based on Nphs1 (Rno)
- parp1 (poly (ADP-ribose) polymerase 1): marker via orthology, IEA based on Parp1 (Rno)
- ppargc1a (peroxisome proliferator-activated receptor gamma, coactivator 1 alpha): implicated via orthology, IEA based on Ppargc1a (Rno)
- rhcga (Rh family C glycoprotein a): marker via orthology, IEA based on Rhcg (Rno)
- rhcgb (Rh family C glycoprotein b): marker via orthology, IEA based on Rhcg (Rno)
- rhcgl1 (Rh family, C glycoprotein, like 1): marker via orthology, IEA based on Rhcg (Rno)
- serpinf1 (serpin peptidase inhibitor, clade F (alpha-2 antiplasmin, pigment epithelium derived factor), member 1): marker via orthology, IEA based on SERPINF1 (Hsa)
- slc22a2 (solute carrier family 22 member 2): marker via orthology, IEA based on Slc22a2 (Rno)
- spp1 (secreted phosphoprotein 1): marker via orthology, IEA based on SPP1 (Hsa)
- tbxa2r (thromboxane A2 receptor): implicated via orthology, IEA based on Tbxa2r (Rno)
- tlr4ba (toll-like receptor 4b, duplicate a): marker via orthology, IEA based on Tlr4 (Rno)
- tnfrsf1b (tumor necrosis factor receptor superfamily, member 1B): marker via orthology, IEA based on TNFRSF1B (Hsa)

Identifier: DOID:1074
Synonyms: kidney failures; kidney insufficiency; renal failure; renal failures; renal insufficiency; renal unsufficiency
Parent terms: is a kidney disease
Child terms with annotated genes: ARC syndrome (2); autosomal dominant tubulointerstitial kidney disease 4 (1); renal coloboma syndrome (2); progressive myoclonus epilepsy 4 (3); X-linked nephrolithiasis type I (2); acute kidney failure (232); uremia (51); chronic kidney disease (236)
